Organism: Xenopus laevis
Source: Alliance of Genome Resources disease annotations
Evidence codes: IEA electronic annotation

Associated genes (1):
- tdp1.L (tyrosyl-DNA phosphodiesterase 1 L homeolog): implicated via orthology, IEA based on TDP1 (Hsa)

Disease: spinocerebellar ataxia with axonal neuropathy 1
A nervous system disease characterized by autosomal recessive inheritance of spinocerebellar ataxia and peripheral neuropathy that has material basis in homozygosity for a mutation in the TDP1 gene on chromosome 14q32.11.
Identifier: DOID:0090115
Synonyms: autosomal recessive spinocerebellar ataxia with axonal neuropathy 1; SCAN1; spinocerebellar ataxia type 1 with axonal neuropathy; TDP1-RELATED CONDITION
Parent terms: is a Autosomal Recessive Spinocerebellar Ataxia with Axonal Neuropathy
